Organism: Rattus norvegicus
Source: Gene Ontology annotations
Aspect: molecular function
Evidence codes: IBA biological aspect of ancestor; IEA electronic annotation; ISO sequence orthology; ISS sequence or structural similarity

Genes annotated directly (3):
- Riox2 (ribosomal oxygenase 2): enables, IEA; ISO
- Hif1an (hypoxia inducible factor 1 subunit alpha inhibitor): enables, IBA; IEA; ISO
- Riox1 (ribosomal oxygenase 1): enables, IEA; ISS; ISO

GO term: peptidyl-histidine dioxygenase activity
Catalysis of the reaction: L-histidyl-[protein] + 2-oxoglutarate + O2 = (3S)-3-hydroxy-L-histidyl-[protein] + succinate + CO2.
Identifier: GO:0036139
Synonyms: protein-L-histidine (3S)-3-hydroxylase
Parent terms: is a 2-oxoglutarate-dependent dioxygenase activity; is a catalytic activity, acting on a protein
